ISL1 (ISL LIM homeobox 1)
Homo sapiens, ChEA3 tissue library, prostate

Content: genes co-expressed with the factor in samples of this tissue

Co-expressed genes (300):
SSPN, SLC24A3, IGFBP7, MYL9, KCNJ8, ILK, MRGPRF, LMOD1, BMP4, MFAP4, ECRG4, ACTA2, LGALS9, RNASE4, AC009120.3, MOXD1, TCF21, VIPR2, RAI2, IFITM2, NEXN, IFITM3, CDC42EP3, FRZB, LIMS2,
FBLN5, SERPING1, UPK1A, DCN, MASP1, SH3BP5, NR2F1, SASH3, ACKR1, ISLR, PGM5, NPIPP1, MATN2, AP000347.4, AQP1, EGFLAM, OGN, SFRP2, TRIL, JAM2, CCL14, CCL11, PRELP, UBA7, MMRN2,
PRICKLE2, PCP4, SRD5A2, SPARCL1, YPEL3, FGD5, SULT1A4, NDRG2, SMIM10, CYP4F24P, ANGPTL2, C1S, CLIP3, MGP, TRAC, ABCB1, ENG, FAM153A, TRIOBP, SGCA, SYNM, JAZF1, C1R, VWF, RASGRF2,
STARD5, EDNRA, ADH1A, ZNF512, FXYD1, AC007272.3, CD96, GSTM5, MTURN, CAPN3, RP11-141C7.2, GLT8D2, TRDC, HLA-DPB1, SNCAIP, ADIRF, LDB2, TPM2, HLA-DPA1, NXPH3, LEFTY2, OSTN, TRAV8-3, PODN, ARHGEF15,
SIGLEC17P, ITGA9, HSD17B13, ADAD2, TMEM98, RPS21P4, CACNA2D3, ABHD16A, RGS5, MAMDC2, VPS11, SP110, SEC16B, ACTG2, FBLN1, ZNF337, EMCN, EYA1, ORAI3, NFATC3, ADHFE1, RAB28P5, HLA-DRB6, OR5AH1P, HCG27,
TRPV2, NR2F2, PMP22, AL365273.1, SLIT3, TPSAB1, ACTC1, BP-2171C21.2, AC108938.5, RP4-777O23.3, CADM3, CD34, RP11-1223D19.1, PID1, LILRA4, RPL23AP32, ENPP7P4, NINJ2, ASB2, KIZ, RCAN2, CHMP4A, ADH1B, ADH1C, TRGV2,
FIBIN, TRBV27, AOC3, IGKJ1, GIMAP8, RP11-903H12.5, HLA-DRA, LAT, WFDC1, PAMR1, CELF6, GPS2, SLC9A9, DEFB109A, ARSLP1, SOD3, TRGV3, SERTM2, HOXA7, EVX1, ST6GALNAC6, EEF1DP7, ITGAL, KCNMB1, AC244489.1,
RAMP2, AC018804.6, DENND2B, GPR146, LRRC32, SIGLEC6, TPTE2P1, P2RY8, ZNF839P1, CALHM6, CNN1, RP11-182J1.14, MAOB, RP11-119D9.4, SDHAP1, TINCR, RP13-33H18.1, FBXL22, RPL23AP34, RFTN1, FBXL7, FGF10, IDSP1, XXBAC-BPG181B23.6, DIPK2B,
TRIM26BP, GPAA1P2, GSN, RP11-96C23.11, OR2A9P, ALDH1A2, SNX20, PCED1B, PRSS51, WFIKKN2, CTD-2207L17.1, RP11-303G3.6, HOXB2, RP11-536C10.20, RPS10P2, GRIFIN, EIF4ENIF1, KCNE5, HOXB4, PRRX1, CBX7, SIGLEC12, MEIS1, SP140, ARHGEF25,
CNTN4, PTMAP3, FXYD6, HCG22, ADCY4, RP11-536C10.12, IGKJ2, MMP2, RBPMS, GS1-259H13.13, PDPR, GS1-124K5.8, LUM, AC055876.1, TRGV5, AC093063.2, MTTP, IFITM1, APOD, FAM90A2P, VAMP2, PFN1P3, TRGV1, SIGLEC9, IRAG1,
UBE2L4, SETMAR, RFPL1, IDS, LGR5, TMEM200B, ENPP7P1, RP11-506K19.1, TMEM247, TMEM35A, RPL23AP53, PARP4P3, RP11-795F19.5, PPP1R2P1, MRPL42P4, POM121L9P, RPL23AP51, AC007228.8, OR5BT1P, DEFB109B, DEFB109D, CSH1, SIGLEC22P, DEFB131A, PLGLB2,
RP11-433C9.3, RP11-481L19.3, MT1A, RP11-382B18.5, OR8T1P, RP11-15B24.3, GLUD1P6, HLA-DMA, ALPI, RP11-597A11.4, REG3A, ADGRA2, LDC1P, AC025263.3, RP11-192I24.1, RP1-172N19.1, KRT18P5, CLDN34, RP11-605P22.1, RP11-505K9.4, FAM238A, AP005242.1, EEF1DP2, RP11-403P17.5, RPSAP41
